GO term: negative regulation of alpha-beta T cell proliferation
Species: Homo sapiens
Database: Gene Ontology annotations
Description: Any process that stops, prevents, or reduces the frequency, rate or extent of alpha-beta T cell proliferation.
Identifier: GO:0046642
Synonyms: down regulation of alpha-beta T cell proliferation; down-regulation of alpha-beta T cell proliferation; downregulation of alpha-beta T cell proliferation; negative regulation of alpha-beta T lymphocyte proliferation; negative regulation of alpha-beta T-cell proliferation; negative regulation of alpha-beta T-lymphocyte proliferation
Parent terms: is a negative regulation of T cell proliferation; is a negative regulation of alpha-beta T cell activation; is a regulation of alpha-beta T cell proliferation
Regulates: negatively regulates alpha-beta T cell proliferation
Child terms with annotated genes: negative regulation of NK T cell proliferation (1); negative regulation of CD4-positive, alpha-beta T cell proliferation (9); negative regulation of CD8-positive, alpha-beta T cell proliferation (2)
Aspect: biological process
Evidence codes: IBA biological aspect of ancestor

Genes annotated directly (1):
- TNFRSF14 (TNF receptor superfamily member 14): involved in, IBA

Further genes annotated to more specific terms (11):
LGALS9B, TWSG1, SLC4A2, ZBTB7B, LGALS9C, LGALS9, CD274, ARG2, VSIR, TARM1, XCL1
